# cyclin-dependent protein kinase holoenzyme complex

Organism: Candida albicans SC5314
Source: Gene Ontology annotations
Aspect: cellular component
Evidence codes: IBA biological aspect of ancestor

Cyclin-dependent protein kinases (CDKs) are enzyme complexes that contain a kinase catalytic subunit associated with a regulatory cyclin partner.

Genes annotated directly: part of, IBA (17):
CDC7 CLG1 PCL1 CLB2 CDC28 CLB4 PCL7 CCN1 PHO80 CAALFM_C302720WA PCL2 CRK1 PHO85 CKS1 PCL5 SSN3 CLN3

Further genes annotated to more specific terms (14):
BUR2, CAALFM_C101820CA, CAALFM_C104090CA, CAALFM_C107280CA, CAALFM_C201490CA, CAALFM_C210700CA, CAALFM_C302260CA, CAALFM_C306550CA, CAALFM_C404120CA, CAALFM_C600640CA, CAALFM_CR02970CA, CAALFM_CR05560WA, KIN28, TFB3

Identifier: GO:0000307
Synonyms: CDK holoenzyme
Parent terms: is a serine/threonine protein kinase complex
Child terms with annotated genes: nuclear cyclin-dependent protein kinase holoenzyme complex (14)
